Organism: Xenopus laevis
Source: Gene Ontology annotations
Aspect: molecular function
Evidence codes: IEA electronic annotation

Genes annotated directly (2):
- gale.S (UDP-galactose-4-epimerase S homeolog): enables, IEA
- gale.L (UDP-galactose-4-epimerase L homeolog): enables, IEA

GO term: UDP-glucose 4-epimerase activity
Catalysis of the reaction: UDP-glucose = UDP-galactose.
Identifier: GO:0003978
Parent terms: is a racemase and epimerase activity, acting on carbohydrates and derivatives
